Organism: Caenorhabditis elegans
Source: Gene Ontology annotations
Aspect: biological process
Evidence codes: ISS sequence or structural similarity

Genes annotated directly (3):
- smf-1 (NRAMP-like transporter smf-1): involved in, ISS PMID:19924247
- smf-2 (NRAMP-like transporter smf-2): involved in, ISS PMID:19924247
- smf-3 (NRAMP-like transporter smf-3): involved in, ISS PMID:19924247

Further genes annotated to more specific terms (44):
K12C11.7 zipt-17 zipt-16 zipt-13 cdf-1 fpn-1.2 hrg-3 hrg-1 pmr-1 hrg-6 zipt-2.2 F27C1.2 zipt-3 zipt-1 zipt-7.2 zipt-9 fpn-1.1 hmt-1 zipt-11 ttm-1 Y58A7A.1 slc-25A37 zipt-2.3 C09D4.1 chca-1
atp-1 zipt-7.1 F58G6.3 hrg-4 K12C11.3 zipt-2.4 F58G6.7 ftn-1 slc-30A9 toc-1 zipt-2.1 ftn-2 K12C11.6 slc-30A5 Y54F10AL.1 cdf-2 hrg-5 zipt-15 F31E8.4

GO term: transition metal ion transport
The directed movement of transition metal ions into, out of or within a cell, or between cells, by means of some agent such as a transporter or pore. A transition metal is an element whose atom has an incomplete d-subshell of extranuclear electrons, or which gives rise to a cation or cations with an incomplete d-subshell. Transition metals often have more than one valency state. Biologically relevant transition metals include vanadium, manganese, iron, copper, cobalt, nickel, molybdenum and silver.
Identifier: GO:0000041
Synonyms: transition metal transport
Parent terms: is a metal ion transport
Child terms with annotated genes: copper ion transport (9); iron ion transport (16); manganese ion transport (5); zinc ion transport (20); cadmium ion transport (1)
